hard palate morphogenesis
Sus scrofa, Gene Ontology annotations

The developmental process by which a hard palate is generated and organized.

Identifier: GO:1905748
Synonyms: palatum durum morphogenesis
Parent terms: is a anatomical structure morphogenesis
Aspect: biological process
Evidence codes: IEA electronic annotation

Genes annotated directly (2):
- TIFAB (TIFA inhibitor): involved in, IEA
- NEUROG1 (neurogenin 1): involved in, IEA
